Organism: Mus musculus
Source: Gene Ontology annotations
Aspect: biological process
Evidence codes: IBA biological aspect of ancestor; IEA electronic annotation; IMP mutant phenotype; ISO sequence orthology; ISS sequence or structural similarity

Genes annotated directly (24):
- Rab13 (RAB13, member RAS oncogene family): involved in, ISS; IEA; ISO
- Pard3 (par-3 family cell polarity regulator): involved in, ISS; ISO
- Itgb1 (integrin beta 1 (fibronectin receptor beta)): involved in, ISO
- Srf (serum response factor): acts upstream of or within, IMP (occurs in keratinocyte) PMID:20047077
- Arl2 (ADP-ribosylation factor-like 2): involved in, ISS
- Frmpd2 (FERM and PDZ domain containing 2): involved in, IBA; IEA
- Slc39a9 (solute carrier family 39 (zinc transporter), member 9): involved in, ISS; ISO
- Cldn6 (claudin 6): involved in, IBA
- Ocel1 (occludin/ELL domain containing 1): involved in, IBA
- Pdcd6ip (programmed cell death 6 interacting protein): involved in, IMP PMID:27336173
- Wnt11 (WNT family member 11): acts upstream of or within, IMP PMID:17767158
- Grhl2 (grainyhead like transcription factor 2): involved in, ISS; IEA; ISO
- Mpp7 (membrane protein, palmitoylated 7 (MAGUK p55 subfamily member 7)): involved in, ISS; ISO
- Actn4 (actinin alpha 4): involved in, IMP PMID:18332111
- Tbcd (tubulin-specific chaperone d): involved in, ISS; IBA
- Afdn (afadin, adherens junction formation factor): involved in, ISO
- Ramp2 (receptor (calcitonin) activity modifying protein 2): involved in, IMP PMID:18097473; ISO
- Ocln (occludin): involved in, IEA; IBA; ISO
- Cdh1 (cadherin 1): acts upstream of or within, IMP PMID:15775979
- Cgn (cingulin): acts upstream of or within, IMP PMID:24385485
- Marveld3 (MARVEL (membrane-associating) domain containing 3): involved in, ISO
- Micall2 (MICAL-like 2): involved in, IMP PMID:18094055
- Cldn9 (claudin 9): involved in, IBA
- Ect2 (epithelial cell transforming 2): involved in, ISS; IEA; ISO

Genes annotated directly: involved in, IEA; ISO (5):
Dlg1 Pecam1 Cdh5 Pak2 Esam

Genes annotated directly: involved in, IBA; IEA; ISO (4):
- Cldn1 (claudin 1)
- Cldn3 (claudin 3)
- Pof1b (premature ovarian failure 1B)
- Marveld2 (MARVEL (membrane-associating) domain containing 2)

Shown not to apply (2):
- Alox12b (arachidonate 12-lipoxygenase, 12R type): involved in, IMP PMID:17403930
- Aloxe3 (arachidonate lipoxygenase 3): involved in, IMP PMID:22832496

GO term: bicellular tight junction assembly
The aggregation, arrangement and bonding together of a set of components to form a tight junction, an occluding cell-cell junction that is composed of a branching network of sealing strands that completely encircles the apical end of each cell in an epithelial sheet.
Identifier: GO:0070830
Synonyms: tight junction formation
Parent terms: is a tight junction assembly; part of apical junction assembly
